Gene list: Spleen (part 4 of 5)
Species: Homo sapiens
Database: Enrichr library Jensen TISSUES
Set type: genes or proteins expressed in a tissue or cell type
Resource: http://tissues.jensenlab.org/

Genes, continued:
PER2, PER3, PES1, PET100, PET117, PEX1, PEX10, PEX11A, PEX11B, PEX11G, PEX12, PEX13, PEX14, PEX16, PEX19, PEX2, PEX26, PEX3, PEX39, PEX5, PEX6, PEX7, PF4, PF4V1, PFAS,
PFDN1, PFDN2, PFDN4, PFDN5, PFDN6, PFKFB2, PFKFB3, PFKFB4, PFKL, PFKM, PFKP, PFN1, PFN2, PFN3, PGAM1, PGAM2, PGAM4, PGAP1, PGAP2, PGAP3, PGAP4, PGAP6, PGBD1, PGBD2, PGBD3,
PGBD4, PGBD5, PGC, PGD, PGF, PGGHG, PGGT1B, PGK1, PGLS, PGLYRP1, PGLYRP2, PGLYRP4, PGM1, PGM2, PGM2L1, PGM3, PGM5, PGP, PGPEP1, PGR, PGRMC1, PGRMC2, PGS1, PHACTR1, PHACTR2,
PHACTR3, PHACTR4, PHAF1, PHAX, PHB1, PHB2, PHC1, PHC2, PHC3, PHETA1, PHETA2, PHF1, PHF10, PHF11, PHF12, PHF13, PHF14, PHF19, PHF2, PHF20, PHF20L1, PHF21A, PHF23, PHF3, PHF5A,
PHF6, PHF7, PHF8, PHGDH, PHIP, PHKA1, PHKA2, PHKB, PHKG1, PHKG2, PHLDA1, PHLDA2, PHLDA3, PHLDB1, PHLDB2, PHLDB3, PHLPP1, PHLPP2, PHOSPHO1, PHOSPHO2, PHPT1, PHRF1, PHTF1, PHTF2, PHYH,
PHYHD1, PHYHIP, PHYKPL, PI15, PI16, PI3, PI4K2B, PI4KA, PI4KB, PIANP, PIAS1, PIAS2, PIAS3, PIAS4, PIBF1, PICALM, PICK1, PID1, PIDD1, PIERCE1, PIEZO1, PIEZO2, PIF1, PIGA, PIGB,
PIGC, PIGF, PIGG, PIGH, PIGK, PIGL, PIGM, PIGN, PIGO, PIGP, PIGQ, PIGR, PIGS, PIGT, PIGU, PIGV, PIGW, PIGX, PIH1D1, PIK3AP1, PIK3C2A, PIK3C2B, PIK3C3, PIK3CA, PIK3CB,
PIK3CD, PIK3CD-AS1, PIK3CG, PIK3IP1, PIK3R1, PIK3R2, PIK3R3, PIK3R4, PIK3R5, PIKFYVE, PILRA, PILRB, PIM1, PIM2, PIM3, PIMREG, PIN1, PIN4, PINK1, PIP4K2A, PIP4K2B, PIP4K2C, PIP4P1, PIP4P2, PIP5K1A,
PIP5K1B, PIP5K1C, PIPOX, PIR, PISD, PITHD1, PITPNA, PITPNB, PITPNC1, PITPNM1, PITPNM2, PITPNM3, PITRM1, PITX1, PIWIL1, PIWIL4, PJA1, PJA2, PKD1, PKD1L1, PKD1L1-AS1, PKD1P1, PKD2, PKD2L1, PKD2L2,
PKDCC, PKHD1L1, PKIA, PKIB, PKIG, PKM, PKMYT1, PKN1, PKN2, PKN3, PKNOX1, PKNOX2, PKP1, PKP2, PKP4, PLA1A, PLA2G10, PLA2G12A, PLA2G15, PLA2G2A, PLA2G2D, PLA2G3, PLA2G4A, PLA2G4C, PLA2G4D,
PLA2G5, PLA2G6, PLA2G7, PLA2R1, PLAA, PLAAT1, PLAAT2, PLAAT3, PLAAT4, PLAAT5, PLAC8, PLAC9, PLAG1, PLAGL1, PLAGL2, PLAT, PLAU, PLAUR, PLB1, PLBD1, PLBD2, PLCB1, PLCB2, PLCB3, PLCD1,
PLCD3, PLCD4, PLCE1, PLCG1, PLCG2, PLCH1, PLCH2, PLCL1, PLCL2, PLCXD1, PLCXD2, PLD1, PLD2, PLD3, PLD4, PLD5, PLD6, PLEC, PLEK, PLEKHA1, PLEKHA2, PLEKHA3, PLEKHA4, PLEKHA5, PLEKHA6,
PLEKHA7, PLEKHA8, PLEKHB1, PLEKHB2, PLEKHD1, PLEKHF1, PLEKHF2, PLEKHG1, PLEKHG2, PLEKHG3, PLEKHG4, PLEKHG5, PLEKHG6, PLEKHG7, PLEKHH1, PLEKHH2, PLEKHH3, PLEKHJ1, PLEKHM1, PLEKHM2, PLEKHM3, PLEKHO1, PLEKHO2, PLEKHS1, PLET1,
PLG, PLGLB1, PLGRKT, PLIN2, PLIN3, PLK1, PLK2, PLK3, PLK4, PLLP, PLN, PLOD1, PLOD2, PLOD3, PLP2, PLPBP, PLPP1, PLPP2, PLPP3, PLPP5, PLPP6, PLPPR2, PLPPR3, PLPPR4, PLPPR5,
PLRG1, PLS3, PLSCR1, PLSCR3, PLSCR4, PLSCR5, PLTP, PLVAP, PLXDC1, PLXDC2, PLXNA1, PLXNA2, PLXNA3, PLXNA4, PLXNB1, PLXNB2, PLXNC1, PLXND1, PM20D2, PMAIP1, PMEPA1, PMF1, PML, PMM1, PMM2,
PMP22, PMPCA, PMPCB, PMS1, PMS2, PMVK, PNCK, PNISR, PNKD, PNKP, PNLIPRP3, PNMA1, PNMA2, PNMA6A, PNMA8A, PNMA8B, PNN, PNO1, PNOC, PNP, PNPLA1, PNPLA2, PNPLA3, PNPLA4, PNPLA5,
PNPLA6, PNPLA7, PNPLA8, PNPO, PNPT1, PNRC1, PNRC2, POC1A, POC1B, POC5, PODN, PODNL1, PODXL, PODXL2, POF1B, POFUT1, POFUT2, POFUT3, POFUT4, POGK, POGLUT1, POGLUT2, POGLUT3, POGZ, POLA1,
POLA2, POLB, POLD1, POLD2, POLD3, POLD4, POLDIP3, POLE, POLE2, POLE3, POLE4, POLG, POLH, POLI, POLK, POLL, POLM, POLQ, POLR1A, POLR1B, POLR1C, POLR1D, POLR1E, POLR1F, POLR1G,
POLR1H, POLR2A, POLR2B, POLR2C, POLR2D, POLR2E, POLR2F, POLR2G, POLR2H, POLR2I, POLR2J, POLR2J3, POLR2K, POLR2L, POLR3A, POLR3B, POLR3C, POLR3D, POLR3E, POLR3F, POLR3G, POLR3GL, POLR3H, POLR3K, POLRMT,
POM121, POM121C, POM121L2, POM121L4P, POMC, POMGNT1, POMGNT2, POMK, POMP, POMT1, POMT2, POMZP3, PON1, PON2, POP1, POP4, POP5, POP7, POPDC1, POPDC2, POR, PORCN, POSTN, POT1, POTEB,
POTEC, POTEE, POTEF, POTEG, POTEH, POTEI, POTEJ, POU1F1, POU2AF1, POU2F1, POU2F2, POU3F4, POU4F3, POU6F1, POU6F2, PP13004, PP2D1, PPA1, PPA2, PPARA, PPARD, PPARG, PPARGC1B, PPAT, PPBP,
PPCDC, PPCS, PPDPF, PPEF1, PPFIA1, PPFIA2, PPFIA3, PPFIA4, PPFIBP1, PPFIBP2, PPHLN1, PPIA, PPIB, PPIC, PPID, PPIE, PPIF, PPIG, PPIH, PPIL1, PPIL2, PPIL3, PPIL4, PPIP5K1, PPIP5K2,
PPM1A, PPM1B, PPM1D, PPM1E, PPM1F, PPM1G, PPM1H, PPM1J, PPM1K, PPM1L, PPM1M, PPM1N, PPME1, PPOX, PPP1CA, PPP1CB, PPP1CC, PPP1R10, PPP1R11, PPP1R12A, PPP1R12B, PPP1R12C, PPP1R13B, PPP1R13L, PPP1R14A,
PPP1R14B, PPP1R14D, PPP1R15A, PPP1R15B, PPP1R16A, PPP1R16B, PPP1R18, PPP1R1C, PPP1R2, PPP1R21, PPP1R26, PPP1R35, PPP1R37, PPP1R3B, PPP1R3C, PPP1R3D, PPP1R3E, PPP1R3F, PPP1R3G, PPP1R7, PPP1R8, PPP1R9A, PPP2CA, PPP2CB, PPP2R1A,
PPP2R1B, PPP2R2A, PPP2R2B, PPP2R2C, PPP2R2D, PPP2R3A, PPP2R3B, PPP2R3C, PPP2R5A, PPP2R5B, PPP2R5C, PPP2R5D, PPP2R5E, PPP3CA, PPP3CB, PPP3CC, PPP3R1, PPP3R2, PPP4C, PPP4R1, PPP4R1L, PPP4R2, PPP4R3A, PPP4R3B, PPP4R4,
PPP5C, PPP6C, PPP6R1, PPP6R2, PPP6R3, PPRC1, PPT1, PPTC7, PPWD1, PQBP1, PRADC1, PRAF2, PRAG1, PRAM1, PRAMEF12, PRC1, PRCC, PRCD, PRCP, PRDM1, PRDM10, PRDM11, PRDM14, PRDM15, PRDM2,
PRDM4, PRDM5, PRDM6, PRDM8, PRDX1, PRDX2, PRDX3, PRDX4, PRDX5, PRDX6, PREB, PRELID1, PRELID2, PRELID3B, PRELP, PREP, PREPL, PREX1, PREX2, PRF1, PRG2, PRG3, PRG4, PRH1, PRH2,
PRICKLE1, PRICKLE2, PRICKLE3, PRICKLE4, PRIM1, PRIMPOL, PRKAA1, PRKAA2, PRKAB1, PRKAB2, PRKACA, PRKACB, PRKACG, PRKAG1, PRKAG2, PRKAR1A, PRKAR1B, PRKAR2A, PRKAR2B, PRKCA, PRKCB, PRKCD, PRKCE, PRKCH, PRKCI,
PRKCQ, PRKCSH, PRKCZ, PRKD1, PRKD2, PRKD3, PRKDC, PRKG1, PRKG2, PRKN, PRKRA, PRKRIP1, PRKX, PRM3, PRMT1, PRMT2, PRMT2IP, PRMT3, PRMT5, PRMT6, PRMT7, PRMT8, PRMT9, PRNP, PRNT,
PROC, PROCA1, PROCR, PRODH, PROK2, PROKR1, PRORP, PROS1, PROSER1, PROSER2, PROSER3, PROX1, PROX2, PROZ, PRP4K, PRPF18, PRPF19, PRPF3, PRPF31, PRPF38A, PRPF38B, PRPF39, PRPF4, PRPF40A, PRPF40B,
PRPF6, PRPF8, PRPH, PRPS1, PRPS2, PRPSAP1, PRPSAP2, PRR11, PRR12, PRR13, PRR14, PRR14L, PRR15, PRR15L, PRR16, PRR22, PRR23E, PRR25, PRR29, PRR3, PRR32, PRR33, PRR4, PRR5-ARHGAP8, PRR5L,
PRR7, PRRC1, PRRC2A, PRRC2B, PRRC2C, PRRG1, PRRG3, PRRG4, PRRT1, PRRT2, PRRT4, PRRX1, PRSS1, PRSS12, PRSS16, PRSS21, PRSS23, PRSS3, PRSS42P, PRSS48, PRSS50, PRSS53, PRSS54, PRTFDC1, PRTG,
PRTN3, PRUNE1, PRUNE2, PRX, PRXL2B, PRXL2C, PSAP, PSAPL1, PSAT1, PSD, PSD3, PSD4, PSEN1, PSEN2, PSENEN, PSIP1, PSKH1, PSMA1, PSMA2, PSMA3, PSMA4, PSMA5, PSMA6, PSMA7, PSMA8,
PSMB1, PSMB10, PSMB2, PSMB3, PSMB4, PSMB5, PSMB6, PSMB7, PSMB8, PSMC1, PSMC2, PSMC3, PSMC3IP, PSMC4, PSMC5, PSMC6, PSMD1, PSMD10, PSMD11, PSMD12, PSMD13, PSMD14, PSMD2, PSMD3, PSMD4,
PSMD5, PSMD6, PSMD7, PSMD8, PSMD9, PSME1, PSME2, PSME3, PSME3IP1, PSME4, PSMF1, PSMG1, PSMG2, PSMG3, PSMG4, PSPC1, PSPH, PSPN, PSRC1, PSTK, PSTPIP1, PSTPIP2, PTAFR, PTAR1, PTBP1,
PTBP2, PTBP3, PTCD1, PTCD2, PTCD3, PTCH1, PTCH2, PTCHD1, PTCHD4, PTCRA, PTDSS1, PTDSS2, PTEN, PTER, PTF1A, PTGDR, PTGDS, PTGER1, PTGER2, PTGER4, PTGES, PTGES2, PTGES3, PTGES3L-AARSD1, PTGFRN,
PTGIR, PTGIS, PTGR1, PTGR2, PTGR3, PTGS1, PTGS2, PTH1R, PTHLH, PTK2, PTK2B, PTK6, PTK7, PTMA, PTMS, PTN, PTOV1, PTP4A1, PTP4A2, PTP4A3, PTPA, PTPDC1, PTPMT1, PTPN1, PTPN11,
PTPN12, PTPN13, PTPN14, PTPN18, PTPN2, PTPN20, PTPN21, PTPN22, PTPN23, PTPN3, PTPN4, PTPN5, PTPN6, PTPN7, PTPN9, PTPRA, PTPRB, PTPRC, PTPRCAP, PTPRD, PTPRE, PTPRF, PTPRG, PTPRH, PTPRJ,
PTPRK, PTPRM, PTPRN2, PTPRO, PTPRR, PTPRS, PTPRT, PTPRU, PTPRZ1, PTRH1, PTRH2, PTRHD1, PTS, PTTG1, PTTG1IP, PTX3, PUDP, PUF60, PUM1, PUM2, PUM3, PURA, PURB, PURG, PUS1,
PUS10, PUS3, PUS7, PUS7L, PUSL1, PVALB, PVR, PVRIG, PWP1, PWP2, PWWP2A, PWWP2B, PXDC1, PXDN, PXK, PXMP2, PXMP4, PXN, PXT1, PXYLP1, PYCARD, PYCR1, PYCR2, PYCR3, PYGB,
PYGL, PYGM, PYGO1, PYGO2, PYHIN1, PYM1, PYROXD1, PYROXD2, PYURF, PZP, Q1AN28, Q5JPA2, Q5VXX5, Q6ZP70, Q8NAX6, Q8WZ27, Q9H388, Q9HAZ8, Q9NXN1, Q9P1G6, Q9P1L5, Q9UHS9, QARS, QDPR, QKI,
QNG1, QPCT, QPCTL, QPRT, QRICH1, QRSL1, QSER1, QSOX1, QSOX2, QTGAL, QTMAN, QTRT1, QTRT2, R3HCC1, R3HCC1L, R3HDM1, R3HDM2, R3HDM4, RAB10, RAB11A, RAB11B, RAB11FIP1, RAB11FIP2, RAB11FIP3, RAB11FIP4,
RAB11FIP5, RAB12, RAB13, RAB14, RAB15, RAB18, RAB19, RAB1A, RAB1B, RAB20, RAB21, RAB22A, RAB23, RAB24, RAB25, RAB27A, RAB27B, RAB28, RAB29, RAB2A, RAB2B, RAB30, RAB31, RAB32, RAB33A,
RAB33B, RAB34, RAB35, RAB37, RAB39A, RAB39B, RAB3A, RAB3B, RAB3C, RAB3D, RAB3GAP1, RAB3GAP2, RAB3IL1, RAB3IP, RAB40B, RAB40C, RAB41, RAB42, RAB43, RAB4A, RAB4B, RAB4BP, RAB5A, RAB5B, RAB5C,
RAB5IF, RAB6A, RAB6B, RAB6C, RAB7A, RAB8A, RAB8B, RAB9A, RABAC1, RABEP1, RABEP2, RABEPK, RABGAP1, RABGAP1L, RABGGTA, RABGGTB, RABIF, RABL2A, RABL2B, RABL3, RABL6, RAC1, RAC2, RAC3, RACGAP1,
RACK1, RAD1, RAD17, RAD18, RAD21, RAD23A, RAD23B, RAD50, RAD51, RAD51AP1, RAD51AP2, RAD51B, RAD51C, RAD51D, RAD52, RAD54B, RAD54L, RAD54L2, RAD9A, RADX, RAE1, RAET1E, RAF1, RAG1, RAG2,
RAI1, RAI14, RAI2, RALA, RALB, RALBP1, RALGAPA1, RALGAPA2, RALGAPB, RALGDS, RALGPS1, RALGPS2, RALY, RALYL, RAMAC, RAMP1, RAMP2, RAMP3, RAN, RANBP1, RANBP10, RANBP2, RANBP3, RANBP3L, RANBP6,
RANBP9, RANGAP1, RANGRF, RAP1A, RAP1B, RAP1GAP2, RAP1GDS1, RAP2A, RAP2B, RAP2C, RAPGEF1, RAPGEF2, RAPGEF3, RAPGEF4, RAPGEF5, RAPGEFL1, RAPH1, RAPSN, RARA, RARB, RARG, RARRES1, RARRES2, RARS1, RARS2,
RASA1, RASA2, RASA3, RASA4, RASA4B, RASAL2, RASAL3, RASD1, RASGEF1A, RASGEF1B, RASGRF1, RASGRF2, RASGRP1, RASGRP2, RASGRP3, RASGRP4, RASIP1, RASL10B, RASL11A, RASL11B, RASL12, RASSF1, RASSF2, RASSF3, RASSF4,
RASSF5, RASSF7, RASSF8, RASSF9, RAVER1, RAVER2, RB1, RB1CC1, RBAK, RBBP4, RBBP5, RBBP6, RBBP7, RBBP8, RBBP8NL, RBBP9, RBCK1, RBFA, RBFOX2, RBIS, RBKS, RBL1, RBL2, RBM10, RBM11,
RBM12, RBM12B, RBM12B-AS1, RBM14, RBM15, RBM15B, RBM17, RBM18, RBM19, RBM20, RBM22, RBM23, RBM25, RBM26, RBM27, RBM28, RBM3, RBM33, RBM34, RBM38, RBM39, RBM41, RBM42, RBM43, RBM45,
RBM47, RBM48, RBM4B, RBM5, RBM6, RBM7, RBM8A, RBMS1, RBMS2, RBMS3, RBMX, RBMX2, RBMXL1, RBP1, RBP4, RBP5, RBP7, RBPJ, RBPMS, RBPMS2, RBSN, RC3H1, RC3H2, RCAN1, RCAN2,
RCAN3, RCBTB1, RCBTB2, RCC1, RCC1L, RCC2, RCCD1, RCE1, RCHY1, RCL1, RCN1, RCN2, RCN3, RCOR1, RCOR3, RCSD1, RDH10, RDH11, RDH13, RDH14, RDH16, RDH5, RDM1, RDX, REC8,
RECK, RECQL, RECQL5, REDIC1, REEP1, REEP2, REEP3, REEP4, REEP5, REG4, REL, RELA, RELB, RELCH, RELL1, RELL2, RELN, RELT, REM1, REM2, REN, RENBP, REP15, REPIN1, REPS1,
REPS2, RER1, RERE, RERG, RERGL, RESF1, RESP18, REST, RET, RETN, RETREG1, RETREG2, RETREG3, RETSAT, REV1, REV3L, REX1BD, REXO1, REXO1L11P, REXO2, REXO4, RFC1, RFC2, RFC3, RFC4,
RFC5, RFESD, RFFL, RFK, RFLNB, RFNG, RFPL3S, RFPL4A, RFT1, RFTN1, RFTN2, RFWD3, RFX1, RFX2, RFX3, RFX5, RFX7, RFXANK, RFXAP, RGCC, RGL1, RGL2, RGL3, RGL4, RGMA,
RGMB, RGN, RGP1, RGPD1, RGPD3, RGPD4, RGPD6, RGPD8, RGS1, RGS10, RGS11, RGS12, RGS13, RGS14, RGS16, RGS18, RGS19, RGS2, RGS20, RGS3, RGS4, RGS5, RGS6, RGS7, RGS7BP,
RGS9, RHBDD1, RHBDD2, RHBDD3, RHBDF1, RHBDF2, RHCG, RHD, RHEB, RHEBL1, RHEX, RHNO1, RHOA, RHOB, RHOBTB1, RHOBTB2, RHOBTB3, RHOC, RHOD, RHOF, RHOG, RHOH, RHOJ, RHOQ, RHOT1,
RHOT2, RHOU, RHPN1, RHPN2, RIBC1, RIC1, RIC3, RIC8A, RIC8B, RICTOR, RIDA, RIF1, RIGI, RILP, RILPL1, RILPL2, RIMBP2, RIMKLA, RIMKLB, RIMOC1, RIMS2, RIMS4, RIN1, RIN2, RIN3,
RING1, RINL, RINT1, RIOK1, RIOK2, RIOK3, RIOX2, RIPK1, RIPK2, RIPK3, RIPK4, RIPOR1, RIPOR2, RIPOR3, RIPPLY3, RIT1, RITA1, RLF, RLIG1, RLIM, RLN3, RMC1, RMDN1, RMDN2, RMDN3,
RMI1, RMI2, RMND1, RMND5A, RMND5B, RMP64, RNASE1, RNASE11, RNASE2, RNASE3, RNASE4, RNASE6, RNASE7, RNASE9, RNASEH1, RNASEH2A, RNASEH2B, RNASEH2C, RNASEK, RNASEK-C17orf49, RNASEL, RND3, RNF10, RNF103, RNF11,
RNF111, RNF112, RNF113A, RNF113B, RNF114, RNF115, RNF121, RNF122, RNF123, RNF125, RNF126, RNF13, RNF130, RNF135, RNF138, RNF139, RNF14, RNF141, RNF144A, RNF144B, RNF145, RNF146, RNF148, RNF149, RNF150,
RNF151, RNF152, RNF157, RNF166, RNF167, RNF168, RNF169, RNF17, RNF170, RNF175, RNF180, RNF181, RNF182, RNF185, RNF187, RNF19A, RNF19B, RNF2, RNF20, RNF207, RNF208, RNF212, RNF212B, RNF213, RNF214,
RNF215, RNF216, RNF217, RNF220, RNF24, RNF25, RNF26, RNF31, RNF32, RNF32-DT, RNF34, RNF38, RNF39, RNF4, RNF40, RNF41, RNF43, RNF44, RNF5, RNF6, RNF7, RNF8, RNFT1, RNFT2, RNGTT,
RNH1, RNLS, RNMT, RNPC3, RNPEP, RNPEPL1, RNPS1, RO60, ROBO1, ROBO2, ROBO3, ROBO4, ROCK1, ROCK2, ROGDI, ROM1, ROMO1, ROPN1, ROPN1L, ROR1, ROR2, RORA, RORB, RP1-241P17, RP2,
RP9, RPA1, RPA2, RPA3, RPAIN, RPAP1, RPAP2, RPAP3, RPE, RPF1, RPF2, RPGR, RPGRIP1, RPGRIP1L, RPH3AL, RPIA, RPL10, RPL10A, RPL10L, RPL11, RPL12, RPL13, RPL13A, RPL14, RPL15,
RPL17-C18orf32, RPL18, RPL18A, RPL19, RPL21, RPL22, RPL22L1, RPL23, RPL23A, RPL24, RPL26, RPL26L1, RPL27, RPL27A, RPL28, RPL29, RPL3, RPL30, RPL31, RPL32, RPL34, RPL35, RPL35A, RPL36, RPL36A,
RPL36AL, RPL37, RPL37A, RPL38, RPL39, RPL39L, RPL4, RPL41, RPL5, RPL6, RPL7, RPL7A, RPL7L1, RPL8, RPL9, RPLP0, RPLP1, RPLP2, RPN1, RPN2, RPP14, RPP21, RPP25, RPP25L, RPP30,
RPP38, RPP40, RPRD1A, RPRD1B, RPRD2, RPS10, RPS11, RPS12, RPS13, RPS14, RPS15, RPS15A, RPS16, RPS17, RPS19, RPS19BP1, RPS2, RPS20, RPS21, RPS23, RPS24, RPS25, RPS26, RPS27, RPS27A,
RPS27L, RPS28, RPS29, RPS3, RPS3A, RPS4X, RPS4Y1, RPS4Y2, RPS5, RPS6, RPS6KA1, RPS6KA2, RPS6KA3, RPS6KA4, RPS6KA5, RPS6KA6, RPS6KB1, RPS6KB2, RPS6KC1, RPS6KL1, RPS7, RPS8, RPS9, RPSA, RPSA2,
RPTOR, RPUSD1, RPUSD2, RPUSD3, RPUSD4, RRAD, RRAGA, RRAGB, RRAGC, RRAGD, RRAS, RRAS2, RRBP1, RREB1, RRH, RRM1, RRM2, RRM2B, RRN3, RRP1, RRP12, RRP15, RRP1B, RRP36, RRP7A,
RRP8, RRP9, RRS1, RSAD1, RSAD2, RSBN1, RSBN1L, RSF1, RSKR, RSL1D1, RSL24D1, RSPH14, RSPH3, RSPO3, RSPRY1, RSRC1, RSRC2, RSRP1, RSU1, RTCA, RTCB, RTF1, RTF2, RTKN, RTKN2,
RTL10, RTL3, RTL4, RTL5, RTL6, RTL8A, RTL8B, RTL8C, RTL9, RTN1, RTN2, RTN3, RTN4, RTN4IP1, RTN4R, RTN4RL1, RTN4RL2, RTP2, RTP3, RTP4, RTP5, RTRAF, RTTN, RUBCN, RUBCNL,
RUFY1, RUFY2, RUFY3, RUFY4, RUMY1, RUMY2, RUMY3, RUNDC1, RUNDC3A, RUNDC3B, RUNX1, RUNX1T1, RUNX2, RUNX3, RUSC1, RUSC2, RUSF1, RUVBL1, RUVBL2, RWDD1, RWDD2A, RWDD2B, RWDD3, RWDD4, RXRA,
RXRB, RXRG, RXYLT1, RYBP, RYK, RYR1, RYR2, RYR3, S100A1, S100A10, S100A11, S100A12, S100A13, S100A16, S100A2, S100A3, S100A4, S100A6, S100A8, S100A9, S100B, S100P, S100PBP, S100Z, S1PR1,
S1PR3, S1PR4, S1PR5, SAA1, SAA2, SAA4, SAAL1, SAC3D1, SACK1B, SACK1D, SACM1L, SACS, SAE1, SAFB, SAFB2, SAGE1, SALL1, SALL2, SAMD1, SAMD10, SAMD11, SAMD12, SAMD15, SAMD3, SAMD4A,
SAMD4B, SAMD7, SAMD8, SAMD9, SAMD9L, SAMHD1, SAMM50, SAMSN1, SAMTOR, SANBR, SAP130, SAP18, SAP25, SAP30, SAP30BP, SAP30L, SAPCD1, SAPCD2, SAR1A, SAR1B, SARAF, SARDH, SARNP, SARS1, SARS2,
SART1, SART3, SASH1, SASH3, SASS6, SAT1, SAT2, SATB1, SATB2, SAV1, SAXO1, SAXO2, SAXO4, SAXO5, SAXO6, SAYSD1, SBDS, SBF1, SBF2, SBK1, SBNO1, SBNO2, SBSPON, SC5D, SCAF1,
SCAF11, SCAF4, SCAF8, SCAI, SCAMP2, SCAMP3, SCAMP4, SCAMP5, SCAND1, SCAND3, SCAP, SCAPER, SCARA3, SCARA5, SCARB1, SCARB2, SCARF1, SCARF2, SCCPDH, SCD, SCD5, SCFD1, SCFD2, SCG2, SCGB1A1,
SCGB2A2, SCGB2B2, SCGB3A1, SCIMP, SCIN, SCLT1, SCLY, SCMH1, SCML1, SCML4, SCN11A, SCN1A, SCN1B, SCN2B, SCN3A, SCN4B, SCN7A, SCN9A, SCNM1, SCNN1A, SCNN1B, SCNN1D, SCO1, SCO2, SCOC,
SCP2, SCP2D1, SCPEP1, SCRG1, SCRIB, SCRN1, SCRN2, SCRN3, SCT, SCUBE1, SCUBE2, SCX, SCYL1, SCYL2, SCYL3, SDAD1, SDC1, SDC2, SDC3, SDC4, SDCBP, SDCCAG8, SDE2, SDF2, SDF2L1,
SDF4, SDHA, SDHAF1, SDHAF2, SDHAF3, SDHAF4, SDHB, SDHC, SDHD, SDK1, SDK2, SDR39U1, SDR42E1, SDS, SDSL, SEBOX, SEC11A, SEC11C, SEC13, SEC14L1, SEC14L5, SEC16A, SEC16B, SEC22A, SEC22C,
SEC23A, SEC23B, SEC23IP, SEC24A, SEC24B, SEC24C, SEC24D, SEC31A, SEC31B, SEC61A1, SEC61A2, SEC61B, SEC61G, SEC62, SEC63, SECISBP2, SECISBP2L, SECTM1, SEH1L, SEL1L, SEL1L3, SELENBP1, SELENOF, SELENOH, SELENOI,
SELENOK, SELENOM, SELENON, SELENOO, SELENOS, SELENOT, SELENOW, SELL, SELP, SELPLG, SEM1, SEMA3A, SEMA3C, SEMA3D, SEMA3F, SEMA3G, SEMA4A, SEMA4B, SEMA4C, SEMA4D, SEMA4F, SEMA4G, SEMA5A, SEMA6A, SEMA6B,
SEMA6C, SEMA6D, SEMA7A, SEMG2, SENP1, SENP2, SENP3, SENP5, SENP6, SENP7, SENP8, SEPHS1, SEPHS2, SEPSECS, SEPTIN1, SEPTIN10, SEPTIN11, SEPTIN14, SEPTIN2, SEPTIN4, SEPTIN5, SEPTIN6, SEPTIN7, SEPTIN8, SEPTIN9,
SERAC1, SERBP1, SERF1B, SERF2, SERGEF, SERHL2, SERINC1, SERINC2, SERINC3, SERINC4, SERINC5, SERP1, SERP2, SERPINA1, SERPINA10, SERPINA3, SERPINA5, SERPINA7, SERPINB1, SERPINB10, SERPINB5, SERPINB6, SERPINB8, SERPINB9, SERPINC1,
SERPIND1, SERPINE1, SERPINE2, SERPINF1, SERPINF2, SERPING1, SERPINH1, SERPINI1, SERTAD1, SERTAD2, SERTAD3, SERTAD4, SESN1, SESN2, SESN3, SESTD1, SET, SETBP1, SETD1A, SETD1B, SETD2, SETD3, SETD4, SETD5, SETD6,
SETD7, SETD9, SETDB1, SETDB2, SETMAR, SETX, SEZ6, SF1, SF3A1, SF3A2, SF3A3, SF3B1, SF3B2, SF3B3, SF3B4, SF3B5, SF3B6, SFI1, SFMBT1, SFMBT2, SFPQ, SFR1, SFRP1, SFRP4, SFSWAP,
SFT2D1, SFT2D2, SFT2D3, SFTPA1, SFTPA2, SFTPB, SFTPC, SFXN1, SFXN2, SFXN3, SFXN4, SFXN5, SGCA, SGCB, SGCD, SGCE, SGCG, SGCZ, SGF29, SGIP1, SGK1, SGK2, SGMS1, SGMS2, SGO1,
SGO2, SGPL1, SGPP1, SGSH, SGSM1, SGSM2, SGSM3, SGTA, SGTB, SH2B1, SH2B2, SH2B3, SH2D1A, SH2D1B, SH2D2A, SH2D3A, SH2D3C, SH2D4A, SH2D4B, SH2D5, SH2D6, SH3BGR, SH3BGRL, SH3BGRL2, SH3BGRL3,
SH3BP1, SH3BP2, SH3BP4, SH3BP5, SH3BP5L, SH3D19, SH3GL1, SH3GL2, SH3GLB1, SH3GLB2, SH3KBP1, SH3PXD2A, SH3PXD2B, SH3RF1, SH3RF2, SH3RF3, SH3TC1, SH3YL1, SHANK1, SHANK2, SHANK3, SHARPIN, SHB, SHC1, SHC2,
SHCBP1, SHD, SHE, SHF, SHFL, SHH, SHISA4, SHISA5, SHISA6, SHISAL1, SHKBP1, SHLD1, SHLD2, SHMT1, SHMT2, SHOC1, SHOC2, SHPK, SHPRH, SHQ1, SHROOM1, SHROOM2, SHROOM3, SHROOM4, SHTN1,
SIAE, SIAH1, SIAH2, SIDT1, SIDT2, SIGIRR, SIGLEC1, SIGLEC10, SIGLEC11, SIGLEC15, SIGLEC5, SIGLEC6, SIGLEC7, SIGLEC8, SIGLEC9, SIGLECL1, SIGMAR1, SIK1, SIK2, SIK3, SIKE1, SIL1, SIM1, SIM2, SIMC1,
SIN3A, SIN3B, SINHCAF, SIPA1, SIPA1L1, SIPA1L2, SIPA1L3, SIRAL1, SIRAL2, SIRPA, SIRPB1, SIRPB2, SIRPD, SIRPG, SIRT1, SIRT2, SIRT3, SIRT4, SIRT5, SIRT6, SIRT7, SIT1, SIVA1, SIX2, SIX5,
SKA1, SKA2, SKA3, SKAP1, SKAP2, SKI, SKIC2, SKIC3, SKIC8, SKIDA1, SKIL, SKP1, SKP2, SLA, SLA2, SLAIN1, SLAIN2, SLAMF1, SLAMF6, SLAMF7, SLAMF8, SLAMF9, SLBP, SLC10A1, SLC10A3,
SLC10A4, SLC10A6, SLC10A7, SLC11A1, SLC11A2, SLC12A2, SLC12A3, SLC12A4, SLC12A6, SLC12A7, SLC12A9, SLC13A1, SLC13A5, SLC14A1, SLC15A1, SLC15A2, SLC15A3, SLC15A4, SLC15A5, SLC16A1, SLC16A10, SLC16A12, SLC16A13, SLC16A14, SLC16A2,
SLC16A3, SLC16A4, SLC16A5, SLC16A6, SLC16A7, SLC16A9, SLC17A3, SLC17A4, SLC17A5, SLC17A9, SLC18B1, SLC19A1, SLC19A2, SLC1A1, SLC1A3, SLC1A4, SLC1A5, SLC1A7, SLC20A1, SLC20A2, SLC22A14, SLC22A15, SLC22A16, SLC22A17, SLC22A2,
SLC22A23, SLC22A24, SLC22A3, SLC22A4, SLC22A5, SLC23A2, SLC24A1, SLC24A2, SLC24A3, SLC24A4, SLC25A1, SLC25A10, SLC25A11, SLC25A12, SLC25A13, SLC25A14, SLC25A15, SLC25A16, SLC25A17, SLC25A19, SLC25A20, SLC25A21, SLC25A22, SLC25A23, SLC25A24,
SLC25A25, SLC25A26, SLC25A27, SLC25A28, SLC25A29, SLC25A3, SLC25A30, SLC25A32, SLC25A33, SLC25A35, SLC25A36, SLC25A37, SLC25A38, SLC25A39, SLC25A4, SLC25A40, SLC25A42, SLC25A43, SLC25A44, SLC25A45, SLC25A46, SLC25A5, SLC25A51, SLC25A52, SLC25A53,
SLC25A6, SLC26A1, SLC26A11, SLC26A2, SLC26A6, SLC26A8, SLC27A1, SLC27A2, SLC27A3, SLC27A4, SLC27A5, SLC29A1, SLC29A2, SLC29A3, SLC2A1, SLC2A10, SLC2A12, SLC2A13, SLC2A14, SLC2A3, SLC2A4RG, SLC2A5, SLC2A6, SLC2A8, SLC2A9,
SLC30A1, SLC30A10, SLC30A2, SLC30A4, SLC30A5, SLC30A6, SLC30A7, SLC30A9, SLC31A1, SLC31A2, SLC33A1, SLC33A2, SLC34A1, SLC35A1, SLC35A2, SLC35A3, SLC35A4, SLC35A5, SLC35B1, SLC35B2, SLC35B3, SLC35B4, SLC35C1, SLC35D1, SLC35D2,
SLC35D4, SLC35E1, SLC35E2A, SLC35E2B, SLC35E3, SLC35E4, SLC35F1, SLC35F2, SLC35F3, SLC35F4, SLC35F5, SLC35F6, SLC35G1, SLC35G2, SLC35H1, SLC36A1, SLC36A4, SLC37A1, SLC37A2, SLC37A3, SLC38A1, SLC38A10, SLC38A11, SLC38A12, SLC38A2,
SLC38A4, SLC38A5, SLC38A6, SLC38A7, SLC38A9, SLC39A1, SLC39A10, SLC39A11, SLC39A13, SLC39A14, SLC39A3, SLC39A5, SLC39A6, SLC39A7, SLC39A8, SLC39A9, SLC3A2, SLC40A1, SLC41A1, SLC41A2, SLC41A3, SLC43A1, SLC43A2, SLC43A3, SLC44A1,
SLC44A2, SLC44A5, SLC45A3, SLC45A4, SLC46A1, SLC46A2, SLC46A3, SLC47A1, SLC48A1, SLC49A3, SLC49A4, SLC4A10, SLC4A11, SLC4A1AP, SLC4A2, SLC4A3, SLC4A4, SLC4A5, SLC4A7, SLC4A8, SLC4A9, SLC50A1, SLC51A, SLC51B, SLC52A1,
SLC52A2, SLC52A3, SLC5A1, SLC5A3, SLC5A6, SLC5A9, SLC60A1, SLC60A2, SLC61A1, SLC66A1, SLC66A1LP, SLC66A2, SLC66A3, SLC67A1, SLC67A2, SLC68A1, SLC6A1, SLC6A13, SLC6A14, SLC6A16, SLC6A17, SLC6A20, SLC6A3, SLC6A5, SLC6A6,
SLC6A8, SLC6A9, SLC71A1, SLC71A2, SLC71A3P, SLC75A1, SLC7A1, SLC7A10, SLC7A11, SLC7A2, SLC7A4, SLC7A5, SLC7A6, SLC7A6OS, SLC7A7, SLC7A8, SLC8A1, SLC8B1, SLC9A1, SLC9A2, SLC9A5, SLC9A6, SLC9A7, SLC9A8, SLC9A9,
SLC9B2, SLC9C2, SLC9D1, SLCO1B1, SLCO2A1, SLCO2B1, SLCO3A1, SLCO4A1, SLCO4C1, SLF1, SLF2, SLFN11, SLFN12, SLFN12L, SLFN13, SLFN5, SLIRP, SLIT1, SLIT2, SLIT3, SLITRK2, SLITRK3, SLITRK4, SLITRK5, SLITRK6,
SLK, SLMAP, SLPI, SLTM, SLU7, SLURP1, SLX1B, SLX4, SLX4IP, SLX9, SMAD1, SMAD2, SMAD3, SMAD4, SMAD5, SMAD6, SMAD7, SMAD9, SMAGP, SMAP1, SMAP2, SMARCA1, SMARCA2, SMARCA4, SMARCA5,
SMARCAD1, SMARCAL1, SMARCB1, SMARCC1, SMARCC2, SMARCD1, SMARCD2, SMARCD3, SMARCE1, SMC1A, SMC2, SMC3, SMC4, SMC5, SMC6, SMCO3, SMCO4, SMCR8, SMDT1, SMG1, SMG5, SMG6, SMG7, SMG8, SMG9,
SMIM10, SMIM11, SMIM14, SMIM15, SMIM19, SMIM20, SMIM21, SMIM23, SMIM29, SMIM5, SMIM7, SMIM8, SMN2, SMNDC1, SMO, SMOC1, SMOC2, SMOX, SMPD1, SMPD2, SMPD3, SMPD4, SMPDL3A, SMS, SMTN,
SMTNL1, SMTNL2, SMU1, SMUG1, SMURF1, SMURF2, SMYD2, SMYD3, SMYD4, SMYD5, SNAI1, SNAI2, SNAI3, SNAP23, SNAP29, SNAP47, SNAP91, SNAPC1, SNAPC2, SNAPC3, SNAPC4, SNAPC5, SNAPIN, SNCA, SNCAIP,
SNCG, SND1, SNED1, SNF8, SNHG32, SNIP1, SNN, SNORC, SNRK, SNRNP200, SNRNP25, SNRNP27, SNRNP35, SNRNP40, SNRNP48, SNRNP70, SNRPA, SNRPA1, SNRPB, SNRPB2, SNRPC, SNRPD1, SNRPD2, SNRPD3, SNRPE,
SNRPF, SNRPG, SNTA1, SNTB1, SNTB2, SNTG1, SNTG2, SNU13, SNUPN, SNURF, SNW1, SNX1, SNX10, SNX11, SNX12, SNX13, SNX14, SNX15, SNX16, SNX17, SNX18, SNX19, SNX2, SNX20, SNX21,
SNX22, SNX24, SNX25, SNX27, SNX29, SNX29P2, SNX3, SNX30, SNX31, SNX32, SNX33, SNX4, SNX5, SNX6, SNX7, SNX8, SNX9, SOAT1, SOAT2, SOBP, SOCS1, SOCS2, SOCS3, SOCS4, SOCS5,
SOCS6, SOCS7, SOD1, SOD2, SOD3, SON, SORBS1, SORBS2, SORBS3, SORCS1, SORD, SORL1, SORT1, SOS1, SOS2, SOWAHA, SOWAHB, SOWAHC, SOWAHD, SOX12, SOX13, SOX17, SOX18, SOX2, SOX4,
SOX5, SOX6, SOX7, SOX8, SP1, SP100, SP110, SP140, SP140L, SP2, SP3, SP4, SP6, SP9, SPA17, SPACA9, SPACDR, SPAG1, SPAG16, SPAG17, SPAG4, SPAG5, SPAG6, SPAG7, SPAG8,
SPAG9, SPANXB1, SPANXC, SPANXD, SPANXN4, SPARC, SPARCL1, SPART, SPAST, SPATA12, SPATA13, SPATA17, SPATA2, SPATA20, SPATA21, SPATA24, SPATA25, SPATA2L, SPATA31F1, SPATA31G1, SPATA31J1, SPATA32, SPATA33, SPATA45, SPATA6,
SPATA7, SPATA9, SPATC1, SPATC1L, SPATS2, SPATS2L, SPC24, SPC25, SPCS1, SPCS2, SPCS3, SPDL1, SPDYE6, SPECC1, SPEF1, SPEF2, SPEG, SPEN, SPESP1, SPG11, SPG21, SPG7, SPHK1, SPHK2, SPHKAP
